mRNA (cytidine-5-)-methyltransferase activity
Rattus norvegicus, Gene Ontology annotations

Catalysis of the reaction: a cytidine in mRNA + S-adenosyl-L-methionine = a 5-methylcytidine in mRNA + H+ + S-adenosyl-L-homocysteine.

Identifier: GO:0062152
Synonyms: mRNA (cytosine-5-)-methyltransferase activity
Parent terms: is a mRNA methyltransferase activity
Aspect: molecular function
Evidence codes: IBA biological aspect of ancestor; IEA electronic annotation; ISO sequence orthology

Genes annotated directly (2):
- Nsun2 (NOP2/Sun RNA methyltransferase 2): enables, IBA; IEA; ISO
- Nsun4 (NOP2/Sun RNA methyltransferase 4): enables, IBA; IEA; ISO
